BAY-440
Homo sapiens, Probes & Drugs

Targets (5):
- FLT3 (fms related receptor tyrosine kinase 3): cellular pActivity 6.27
- IKBKE (inhibitor of nuclear factor kappa B kinase subunit epsilon): biochemical pActivity 5.89
- RPS6KA6 (ribosomal protein S6 kinase A6): cellular pActivity 5.21
- TBK1 (TANK binding kinase 1): biochemical pActivity 5.94; cellular pActivity 5.94
- TMEM97 (transmembrane protein 97): biochemical pActivity 5.66
